Disease: angle-closure glaucoma
Species: Rattus norvegicus
Database: Rat Genome Database disease ontology annotations
Description: A glaucoma characterized by closure of the anterior chamber angle such that aqueous outflow is blocked and the intraocular pressure becomes inappropriately elevated leading to optic nerve damage and visual field loss. Angle-closure glaucoma has symptom progressive peripheral vision loss, decreased vision, and pain, redness, and headache in acute cases. Angle closure glaucoma can be caused by anatomically narrow angle, injury to the trabecular meshwork, and injuries to the anterior chamber, such as neovascularization and uveitis.
Identifier: DOID:13550
Synonyms: ACG - angle-closure glaucoma; angle closure glaucomas; closed-angle glaucoma; Narrow-Angle Glaucoma; Narrow-Angle Glaucomas; narrow cleft glaucoma
Parent terms: is a glaucoma
Child terms with annotated genes: primary angle-closure glaucoma (4); Nanophthalmos 1 (1)
Evidence codes: ISO sequence orthology; ISS sequence or structural similarity

Genes annotated directly (19):
- Apoe (apolipoprotein E): susceptibility, ISO PMID:17706090
- Mmp9 (matrix metallopeptidase 9): ISO PMID:17110919; ISO PMID:21655354; ISO PMID:23441116
- Muc5ac (mucin 5AC, oligomeric mucus/gel-forming): ISO PMID:21139981
- Chat (choline O-acetyltransferase): ISO from CTD PMID:27064256
- Plekha7 (pleckstrin homology domain containing A7): ISO from CTD PMID:22922875
- Edn1 (endothelin 1): ISO PMID:21946544
- Mthfr (methylenetetrahydrofolate reductase): susceptibility, ISO PMID:19936026
- Hgf (hepatocyte growth factor): susceptibility, ISO PMID:23585864
- Nos3 (nitric oxide synthase 3): ISO PMID:20069064 | susceptibility, ISO PMID:23422825
- Gstm1 (glutathione S-transferase mu 1): susceptibility, ISO PMID:18334963
- Fermt2 (FERM domain containing kindlin 2): ISO from CTD PMID:27064256
- Cat (catalase): severity, ISO PMID:23961996
- Slc19a2 (solute carrier family 19 member 2): ISO from ClinVar PMID:19643445
- Glis3 (GLIS family zinc finger 3): ISO from CTD PMID:27064256
- Sh3pxd2b (SH3 and PX domains 2B): ISO from CTD PMID:28719234
- Col11a1 (collagen type XI alpha 1 chain): ISO from CTD PMID:22922875
- Epdr1 (ependymin related 1): ISO from CTD PMID:27064256
- Prss56 (serine protease 56): ISO from CTD PMID:21532570; ISS from MouseDO
- Tfap2b (transcription factor AP-2 beta): ISS from MouseDO

Shown not to apply (2):
- Mmp9 : no association, ISO PMID:23441116
- Loxl1 (lysyl oxidase-like 1): no association, ISO PMID:18223248

Further genes annotated to more specific terms (4):
Myrf, Anapc2, Col18a1, Acvr1
